# autosomal recessive spinocerebellar ataxia 14

Organism: Mus musculus
Source: Alliance of Genome Resources disease annotations
Evidence codes: IEA electronic annotation

An autosomal recessive cerebellar ataxia that is characterized by delayed psychomotor development, severe early-onset gait ataxia, eye movement abnormalities, cerebellar atrophy on brain imaging, and intellectual disability and that has material basis in homozygous mutation in the SPTBN2 gene on chromosome 11q13.

Associated genes (1):
- Sptbn2 (spectrin beta, non-erythrocytic 2): implicated via orthology, IEA based on SPTBN2 (Hsa)

Identifier: DOID:0080058
Synonyms: autosomal recessive cerebellar ataxia, spectrin-associated, 1; SCAR14; SPARCA1; spinocerebellar ataxia, SPTBN2-related
Parent terms: is a autosomal recessive cerebellar ataxia
